# SUBEROHYDROXAMIC ACID

Organism: Homo sapiens
Source: Probes & Drugs

Targets (9):
- HDAC8 (histone deacetylase 8): biochemical pActivity 6.02
- HDAC6 (histone deacetylase 6): biochemical pActivity 7.18; cellular pActivity 5.96
- HDAC4 (histone deacetylase 4): biochemical pActivity 5.94
- HDAC7 (histone deacetylase 7): biochemical pActivity 5.94
- HDAC5 (histone deacetylase 5): biochemical pActivity 5.94
- HDAC3 (histone deacetylase 3): biochemical pActivity 5.94
- HDAC1 (histone deacetylase 1): biochemical pActivity 5.94
- HDA106: biochemical pActivity 6.5
- HDAC2 (histone deacetylase 2): biochemical pActivity 5.94
